Organism: Homo sapiens
Source: Enrichr library BioPlex 2017
Set type: proteins that physically interact with the named protein or belong to its complex
Resource: http://bioplex.hms.harvard.edu/

Genes (25):
ADAMTSL1, CAPZA2, CAVIN1, CDC42EP4, CNOT11, CPLX3, DCDC2B, DOK4, DSN1, ECH1, EEF1A1, EPB41L5, GPRC5C, MILR1, NANOS2, ODAM, PDHB, RASL12, RIBC1, SDF4, TNFRSF8, TOB1, TRMT61A, USF1, VTI1B

Set: FHL2
